Organism: Homo sapiens
Source: Human Phenotype Ontology gene annotations

Genes with this phenotype in their diseases (7):
- ARID1B (AT-rich interaction domain 1B): Coffin-Siris syndrome 1 (OMIM:135900)
- COL2A1 (collagen type II alpha 1 chain): spondyloperipheral dysplasia (OMIM:271700, 1/1)
- ERI1 (exoribonuclease 1): Hoxha-Aliu syndrome (OMIM:620662, 1/1)
- GeneID:105259599: Silver-Russell Syndrome 1 (OMIM:180860)
- HNRNPR (heterogeneous nuclear ribonucleoprotein R): neurodevelopmental disorder with dysmorphic facies and skeletal and brain abnormalities (OMIM:620073, 4/4)
- IGF2 (insulin like growth factor 2): Silver-Russell Syndrome 1 (OMIM:180860)
- SMARCB1 (SWI/SNF related BAF chromatin remodeling complex subunit B1): intellectual disability, autosomal dominant 15 (OMIM:614608, 1/1)

Phenotype: Short distal phalanx of the 5th finger
Hypoplastic/small distal phalanx of the fifth finger.
Identifier: HP:0004227
Synonyms: Brachytelophalangism V; Fifth digit distal phalangeal hypoplasia; Hypoplastic/small terminal phalanx of the little finger; Short distal phalanx of the fifth finger; Short outermost little finger bone; Short outermost pinkie finger bone
Parent terms: is a Short 5th finger; is a Aplasia/Hypoplasia of the distal phalanx of the 5th finger; is a Short distal phalanx of finger
